Organism: Homo sapiens
Source: GenCC gene-disease validity submissions

Genes (1):
- PDGFRB (platelet derived growth factor receptor beta): limited (autosomal dominant, PanelApp Australia) PMID:33450762

Disease: ocular pterygium-digital keloid dysplasia syndrome
Identifier: MONDO:0976136
